Organism: Homo sapiens
Source: LncTarD

Targets, other relation (1):
- IL6 (interleukin 6): Gastric cancer, ceRNA(miR-149), apoptosis process(+);cell proliferation(-);cell invasion(-); PMID 32712234

Regulator (lncRNA or gene): RBM33 (RNA binding motif protein 33)
